# GO0030246 carbohydrate binding

Organism: Mus musculus
Source: miEAA, miRWalk GO mature

microRNAs (25):
- mmu-let-7b-5p
- mmu-miR-301b-3p
- mmu-miR-324-3p
- mmu-miR-17-5p
- mmu-miR-34b-5p
- mmu-miR-26a-5p
- mmu-miR-9-5p
- mmu-miR-297a-5p
- mmu-miR-541-5p
- mmu-miR-24-3p
- mmu-miR-223-3p
- mmu-miR-19b-3p
- mmu-miR-340-5p
- mmu-miR-155-5p
- mmu-miR-7b-5p
- mmu-miR-181a-5p
- mmu-miR-362-5p
- mmu-miR-30e-5p
- mmu-miR-149-5p
- mmu-miR-425-5p
- mmu-miR-190a-5p
- mmu-miR-451a
- mmu-miR-15a-5p
- mmu-miR-124-3p
- mmu-miR-136-5p
